SP9 (Sp9 transcription factor)
Homo sapiens, ChEA3 tissue library, liver

Content: genes co-expressed with the factor in samples of this tissue

Co-expressed genes (300):
FOLR1, CTC-295J13.3, HMX3, OR51B4, AC016717.1, PASD1, SPMAP2, EN2, NKD2, KCNJ18, TRIP13, SPINK13, ANLN, NYAP2, WNT10B, CEP55, OR2Z1, FOXN1, SPDL1, HNRNPA1P38, HOXC11, SPINK5, CSE1L, BEGAIN, CCN5,
KIF26A, HOXA11, TBC1D28, CD55, TBX1, NUP160, RNF182, EEF1A2, HORMAD1, TEX36, PRC1, OR51B3P, CCT8, SMC1A, GABRA3, RP1-258N20.3, IQGAP1, DLX4, RPL7A, SCML2P1, HOXA13, FTSJ1, RP11-373E16.1, NPM1P9, RP11-622C24.1,
TMEM178B, RRM1, ZNF860, AHRR, KIF20A, EIF2S3, ART1, FAM81A, SBK3, SLC16A6, OR51B2, SET, SH3GL2, CCT5, OR51B8P, CCDC92B, RP11-451F20.1, HOXC13, BACE2, OR51C1, UNCX, CRTC3, DRGX, PTDSS2, OR51B5,
IPO7, NCAPG2, SEL1L2, NCR3LG1, MCM2, RFWD3, EIF1P4, HOXA10, POLA1, ZIC2, PBK, KLHL35, GART, ARL14EPL, TPX2, GLP2R, CALHM3, RACGAP1, RAN, FGF4, ALPI, KIAA1549, SSRP1, CTD-2228K2.2, RPS2,
NCAPD2, BCOR, CLPTM1L, IRS4, ICE1, RPL12, OC90, LRP8, RP6-24A23.6, HOXC10, AC138647.1, RIBC2, MN1, RP5-1168A5.1, PCNAP4, MYO1E, FOXE1, IRX4, HUWE1, ZWILCH, KDM1A, ECT2, GPSM2, SMS, KCNQ2,
OLR1, RPLP0, RPL6, NDC1, FOXL2, DLX5, RPSA, PHOX2A, KIF23, MCIDAS, KRT80, CIMAP1D, HOXD10, MFSD12, RBBP7, PRR11, PPEF1, PKN3, SNRPA1, FGF9, FBXL16, CENPA, RFC5, OR51M1, E2F7,
FZD10, CHRM4, CTD-2287O16.3, MUC12, RPL7P3, SMC3, MYO10, PPM1G, MCM3, BHLHE23, PIWIL3, HNRNPR, NPTX1, NPM1, POLA2, SETSIP, KIF2C, GBX2, FANCI, PPIA, CHML, RP11-810P12.1, SNRNP200, CKAP5, DNAAF5,
SLC7A5, HPDL, CCDC34, IGFL1P1, FBN2, ULBP1, ODAD2, EEF2, TICRR, NEK2, HOXC9, HOXD3, RP11-472G23.3, UNG, SKA3, UHRF1, LMNB1, PABPC1, LIMA1, NCAPH, KRTAP13-2, CEP72, BZW2, PODXL2, TCAM1P,
EGFR, PDHA1, NKX3-2, CHEK1, KRT31, HMG20B, FANCA, HCN2, AURKA, TOP2A, SF3B3, RP11-424C20.2, RPL36AP26, BUB1B, MED14, MYBL2, TRIM36, SP6, OSBPL10, NKX2-4, ALPL, TIMELESS, DBF4B, RPS23P8, CDCA2,
NOLC1, PLEKHG4, PIMREG, GIPC3, KREMEN2, C5orf34, CCDC166, GOLGA8UP, FBXO43, KCNJ12, QSER1, NDC80, EEF1G, AC243687.1, MSH2, ARHGAP11A, PCARE, IPO9, PCSK9, CTC-360J11.4, MASTL, CIT, TYMS, AC090505.5, SHCBP1,
DDIAS, ASF1B, CDC25C, LLNLR-271C9.1, POLD3, RP11-564D11.3, PLP2, CREG2, ERCC6L, RP11-262H14.5, NIPA1, FOXL2NB, PAX3, CIP2A, GNAL, BRCA1, PFKM, PALS1, FGF17, RP11-429A20.2, CDK1, SLC6A7, KHDRBS1, RPL35, DTL,
KRT35, GMPS, DSN1, EPRS1, NUP205, WHRN, DEPDC1, RPL13P12, SAMD11, FSTL4, MELK, LRFN4, CDT1, EXO1, NUP93, RPL19, KNSTRN, SOCS2P2, HNRNPU, JPH3, HOXD11, SLF1, GINS4, CDC45, NUP188
